Transcription factor: EGR1 (early growth response 1)
Species: Homo sapiens
Database: ChEA3 tissue library, prostate
Content: genes co-expressed with the factor in samples of this tissue

Co-expressed genes (300):
ZFP36, FOSB, FOS, EGR3, NR4A1, ATF3, KLF2, BTG2, JUNB, SOCS3, EGR2, NR4A2, NR4A3, GADD45B, FOSL2, DUSP1, CSRNP1, JUN, PLEKHG2, HIC1, MAML2, NFKBIZ, SYNE1, CRISPLD2, ZNF331,
FBXO32, TRIB1, PLAGL1, BHLHE40, SLC2A3, PER2, VMP1, AOPEP, PALLD, SYTL4, PCSK7, TSC22D2, AUTS2, TNS1, KLF6, RBPMS, SYNPO2, ATXN7, MEIS1, CFLAR, FILIP1L, ZHX2, GPRASP1, NHSL2, ATXN1,
PPP1R12B, MIDEAS, SHROOM4, EP300, ZNF655, TRANK1, SETBP1, SLMAP, IQCN, RASGEF1B, TPM4, COL4A4, FAM120B, COL4A3, KLF4, AC009060.1, SMG6, RHOB, TCF7, ARID1B, MRNIP, LARGE1, TACC1, CARINH, TSHZ2,
EMP1, ADAMTS4, IRF1, GTF2IRD2, BOC, CHD2, COL14A1, BAZ2B, CREBBP, BCL2, REV3L, CACNA1C, KMT2A, CSRP1, TRIM56, KANK1, NPIPB4, SVIL, AKAP13, MYO1F, ETF1P2, PARVA, NDEL1, PIEZO2, TTLL3,
MACF1, DLC1, FOXO1, STARD9, COL27A1, CD93, DMD, PDLIM3, ZNF532, AKNA, LRRC4, MAPK10, ERC1, TPM1, CEP68, JUND, GTF2IRD2B, GARRE1, CGNL1, SORBS1, SAMD4B, RREB1, REL, C2CD3, RORA,
CCN2, PHLDB1, ANKRD36, ZNF292, TRIM38, AHI1, AHNAK, SPTBN1, ZNF516, SORBS2, MYLK, MYOCD, TIMP3, ENOSF1, SPDYE16, FGFR1, PBX1, CCN1, PLEKHM1P1, INSR, ALPK1, MTUS1, MYO15B, KLF9, LRCH3,
ADAMTS9, INO80D, NEDD9, ZSWIM4, PHYKPL, TSHZ3, NFATC1, RUFY3, APOL4, ACACB, WTIP, PARD3B, CHD9, EZH1, SECISBP2, AP000347.2, SLC8A1, ACOT11, SPATA31G1, BNC2, EVA1C, HELB, TPCN2, CLMN, RBM47,
AC010970.2, METTL21A, AC073333.1, PER1, KIAA1217, SATB1, RP11-188C12.2, PDE5A, SLC27A1, ITGA1, RP11-216M21.1, ABCA8, POLR2J3, CRY2, NFASC, CDKL5, SMG1, PREX2, MAGI2, PEAK1, CLEC2D, RNF152, WFDC1, IRGQ, RNF213,
LENG8, RGPD6, PNRC1, LRCH1, RP11-452D2.2, TNRC6B, WDR27, TEP1, NFATC2, RP11-631M6.3, GLB1L3, LPP, FRMD4B, ITIH5, MPDZ, RP11-274B21.1, TCF4, ZNF875, FAT4, TCF7L2, CIITA, CREB3L2, CSPG4P12, CYP3A5, USP53,
ESR1, FNBP1, TMEM106A, STAG3, ZEB2, ATXN3, FRMD4A, GTPBP1, ITGA5, STAT6, ARMCX4, TACC2, TNRC6C, PLA2R1, PIGL, SIK3, PHF21B, HOOK3, ZFP36L2, RASD1, ZNF662, PAPPA, SPRY1, TSSC2, SMG1P7,
PCDHGB7, AL136097.1, FBXL7, DAAM2, PTGIS, LDLRAD4, SOCS2, CUX2, THSD4, TP53INP2, SRF, ATXN2, SMTN, SLIT2, MXRA5, BCL6, RP11-437B10.1, RGPD5, CCDC80, KIF13B, DNHD1, SNED1, AASS, DENND2B, ECHDC2,
TET2, KANSL1, ZNF483, LAMA4, ADCY2, AFDN, MEF2D, VSTM4, ZNF841, KCNK6, KCNMB1, ZNF814, ZBTB20, CYTH1, KSR1, RILPL2, ARID5B, IRAG1, DACT1, HDAC4, KMT2E, HADHAP1, STAT3, ZNF333, YBX3
